Organism: Homo sapiens
Source: DGIdb

Targets (6):
- CYP2B6 (cytochrome P450 family 2 subfamily B member 6): FDA
- CYP2C19 (cytochrome P450 family 2 subfamily C member 19): FDA
- CYP2C9 (cytochrome P450 family 2 subfamily C member 9): FDA
- CYP3A5 (cytochrome P450 family 3 subfamily A member 5): FDA
- NTRK1 (neurotrophic receptor tyrosine kinase 1): PharmGKB
- P2RY12 (purinergic receptor P2Y12): PharmGKB, TEND, TTD, TdgClinicalTrial

Compound: PRASUGREL
